Organism: Macaca mulatta
Source: Gene Ontology annotations
Aspect: cellular component
Evidence codes: IEA electronic annotation

Genes annotated directly (1):
- GRID2IP (Grid2 interacting protein): is active in, IEA

GO term: cerebellar granule cell to Purkinje cell synapse
A synapse of a granule cell fiber onto the dendrites of a Purkinje cell in cerebellum.
Identifier: GO:0150048
Synonyms: cerebellar parallel fiber to Purkinje cell synapse
Parent terms: is a asymmetric, glutamatergic, excitatory synapse
